# bile duct

Organism: Mus musculus
Source: Alliance of Genome Resources curated wild-type expression
Aspect: anatomical structure

Genes expressed here (31):
- Tmprss2 (transmembrane protease, serine 2): (TS28, RNA in situ) PMID:11169526
- Srf (serum response factor): (TS28, immunohistochemistry) PMID:19205030
- Sema5a (sema domain, seven thrombospondin repeats (type 1 and type 1-like), transmembrane domain (TM) and short cytoplasmic domain, (semaphorin) 5A): (TS28, knock-in reporter)
- Sema6c (sema domain, transmembrane domain (TM), and cytoplasmic domain, (semaphorin) 6C): (TS28, knock-in reporter)
- Lats2 (large tumor suppressor 2): (TS28, knock-in reporter)
- Esrra (estrogen related receptor, alpha): (TS28, knock-in reporter)
- Tgfbr1 (transforming growth factor, beta receptor I): (TS28, knock-in reporter)
- Gsk3b (glycogen synthase kinase 3 beta): (TS28, knock-in reporter)
- Pdx1 (pancreatic and duodenal homeobox 1): (TS24, knock-in reporter) PMID:8631275
- Axl (AXL receptor tyrosine kinase): (TS28, knock-in reporter)
- Cdh1 (cadherin 1): (TS28, immunohistochemistry) PMID:6370707
- Gabrp (gamma-aminobutyric acid type A receptor subunit pi): (TS28, knock-in reporter)
- Efemp2 (epidermal growth factor-containing fibulin-like extracellular matrix protein 2): (TS28, knock-in reporter)
- Sox9 (SRY (sex determining region Y)-box 9): (TS27, immunohistochemistry) PMID:21763481; (TS26, immunohistochemistry) PMID:19776033
- Fzd1 (frizzled class receptor 1): (TS28, knock-in reporter)
- Ppm1g (protein phosphatase 1G (formerly 2C), magnesium-dependent, gamma isoform): (TS28, knock-in reporter)
- Adamtsl5 (ADAMTS-like 5): (TS22, immunohistochemistry) PMID:23010571
- Hhex (hematopoietically expressed homeobox): (TS23, immunohistochemistry) PMID:17580084
- Pkd1 (polycystin 1, transient receptor potential channel interacting): (TS28, knock-in reporter) PMID:11593033
- Slc9a6 (solute carrier family 9 (sodium/hydrogen exchanger), member 6): (TS28, knock-in reporter)
- Mapkapk2 (MAP kinase-activated protein kinase 2): (TS28, knock-in reporter)
- Adipor2 (adiponectin receptor 2): (TS28, knock-in reporter)
- Hnf4a (hepatic nuclear factor 4, alpha): (TS26, immunohistochemistry) PMID:26165599
- Adamts5 (ADAM metallopeptidase with thrombospondin type 1 motif 5): (TS28, knock-in reporter)
- Phpt1 (phosphohistidine phosphatase 1): (TS28, immunohistochemistry) PMID:19396692
- Adgre5 (adhesion G protein-coupled receptor E5): (TS28, knock-in reporter)
- Igdcc4 (immunoglobulin superfamily, DCC subclass, member 4): (TS28, immunohistochemistry) PMID:22497843; (TS25, immunohistochemistry) PMID:22497843
- Grk5 (G protein-coupled receptor kinase 5): (TS28, knock-in reporter)
- Cep164 (centrosomal protein 164): (TS28, knock-in reporter) PMID:31990917
- Slc40a1 (solute carrier family 40 (iron-regulated transporter), member 1): (TS28, knock-in reporter)
- Krt19 (keratin 19): (TS26, immunohistochemistry) PMID:26165599; (TS28, immunohistochemistry) PMID:22497843; 3 more

Further genes annotated to more specific terms (26):
Cadm1 Ptpn23 Eppk1 Krt8 Cd2ap Pkhd1 Krt18 Cdh17 Amy Hnf1b Anks6 Otc Ctnnb1 Spp1 Cxcr4 Onecut1 Foxf1 Sox17 Cdh4 Ccn1 Abcb10 Mmp7 Dact1 Yap1 Hes1
Afp

Identifier: EMAPA:35171
Parent terms: part of biliary tract
Child terms with annotated genes: extrahepatic bile duct (17); intrahepatic bile duct (18); bile duct epithelium (19)
